Organism: Homo sapiens
Source: Harmonizome dataset TargetScan Predicted Nonconserved microRNA Targets
Set type: microRNA
Association: target gene-microRNA associations predicted using nonconserved miRNA seed sequences
Measurement: association by computational motif search

Genes (335):
TPD52L3, LAPTM5, COL11A1, PGPEP1L, ANKRD54, SPOUT1, HTR4, PTPN2, THEM6, PDCD4, H1-4, TMEM169, SLC39A8, GALNT12, BMP2, F2RL2, DNASE1, RAD51B, LTBP1, AKIRIN1, PLCXD3, CYP2W1, SRSF3, APRT, ICOSLG,
SLC29A2, NF1, PSMB11, SV2B, PPHLN1, SLC38A5, ZNF445, COMMD7, TEC, STAG3L3, FEM1C, MDFIC, MS4A14, LEPR, PACSIN1, ZNF671, KMT5B, STX8, VPS52, TPCN2, CLDN6, MTCL1, CD53, BAIAP2L2, ZNF845,
ZNF701, HSD3B1, GAN, GRIK2, ZNF212, OTX1, PNPT1, MFSD6L, ZNF202, SARS1, SNRNP25, CSF2RA, DHCR24, CREB3L1, TRABD2B, RHBDL3, MMD2, MYO1F, MAN1C1, DAO, ROCK2, SNX22, EGFL7, SLC4A1, PPP1R16B,
PLLP, SF3A3, PLA2G2D, IGF2BP1, GSTM3, PRF1, PPBP, CDH6, TMEM92, FAM193B, SWSAP1, G6PD, TEKT4P2, SNED1, ULBP1, CLEC4G, HPS1, TGFA, RBM23, GLB1L2, GDF1, UBOX5, UNC13B, GPR62, DNASE1L2,
HTRA3, FAM217A, F13A1, YWHAH-AS1, PYROXD1, MARCHF4, IL15, MASP1, VPS13B, SLC17A4, RGS14, CERS1, CACNA1D, PPIL3, CCBE1, STRN4, TMEM129, KCND1, RCSD1, PSMA1, STMN1, MSL3, PDSS2, EPHB4, GCK,
PDE10A, SLCO6A1, PAFAH2, RECQL5, GIGYF2, ZNF253, MAPRE3, GLRX3, FAM110B, OLFML1, VANGL2, PTPRJ, GOLM2, MAP3K11, MICAL3, EYS, ARCN1, GNAI2, SIRPB1, C15orf32, PDYN, ZNF629, TTLL6, OPA3, PHF6,
ICOS, TMED5, CDKAL1, TMEM97, FBXO25, SPINK4, DCAF10, KPRP, TRIM6, ZNF90, HSD3B2, UBR2, VASH1, USP2, MRPL52, TMEM192, CWC15, CEP63, MBD4, TMEM231, COG5, SLC45A2, GABRA1, ZNF112, ARL4A,
SLC2A10, WHAMM, TNFRSF10B, UBD, STRN, H2BW2, PDK3, GTF2H5, CCDC184, HOXD13, IQSEC3, BCL2L10, AP3S2, ZNF20, MLKL, VWA3A, CD84, SEPTIN8, P2RX7, ATAT1, PPP3R2, ME2, ABHD17C, ZSCAN2, ADGRF5,
EFCC1, HIGD1A, CMTR1, BRPF1, SERHL2, LCE3E, HMGN5, ZNF609, PAX5, NRSN2, ARPIN-AP3S2, PAIP2B, MAEL, ADH6, DVL3, WFDC5, COLQ, GANC, INKA2, KATNB1, PGAP4, PRKAG1, GSDMA, ADD1, SEMA5A,
ARHGEF11, ZCCHC3, STAT1, ARHGAP30, ASH1L, RACGAP1, GRPEL1, SLC31A1, TAGLN, CERK, GBF1, PTGFRN, EPCIP, SNX21, BTN2A1, AMT, USP36, TEAD4, C2CD2, DLC1, FAAH, SLC2A6, PSMD11, IL1B, ARL5B,
VMP1, FOXK2, NECAB2, GALNT6, ARHGAP33, HP1BP3, MEA1, LINC02693, BHLHE40, CHML, TMEM132E-DT, SNN, ZC4H2, C1QB, ZNF93, NFX1, ARX, EPHA10, FAM120AOS, ABCB8, SNHG28, NXF3, ZFP90, CHD6, SWI5,
FBXO27, ZNF518A, ERGIC2, TNFSF8, SGSM3, INA, ZDHHC3, TMUB2, PPRC1, PCM1, NCR3LG1, WDR1, RAB11FIP1, TBC1D16, CGN, NME3, CMTM6, ERAP2, TNC, ARSD, ADAMTS4, SF3B3, FECH, NIPSNAP1, WNT6,
TTLL11, FAM8A1, COL3A1, TRIM27, ITGA5, AEBP1, ENOSF1, ADGRG1, SLC12A7, NHLRC3, PRRG3, ADRA1A, LRCH1, FXR2, STAU1, MARCHF1, PLAT, SECISBP2L, ILRUN, P2RX5, ANO7, RHBG, ARID2, QPRT, TJAP1,
SASH3, ZNF177, SRPRB, SLC7A6, RERE, CCDC120, BAHCC1, XDH, ZNF559-ZNF177, ARHGAP26

Gene list: hsa-miR-3147
Link: http://www.targetscan.org/cgi-bin/targetscan/vert_70/targetscan.cgi?mirg=hsa-miR-3147
